# ferric iron binding

Organism: Nakaseomyces glabratus CBS 138
Source: Gene Ontology annotations
Aspect: molecular function
Evidence codes: IEA electronic annotation

Binding to a ferric iron ion, Fe(III).

Genes annotated directly (1):
- YFH1 (ferroxidase): enables, IEA

Identifier: GO:0008199
Parent terms: is a iron ion binding
